Organism: Mus musculus
Source: Mouse Genome Informatics, Mammalian Phenotype annotations of single-gene genotypes

Genes whose perturbation gives this phenotype (3):
- Pdx1 (pancreatic and duodenal homeobox 1): Pdx1<tm1Cvw>/Pdx1<tm1Cvw> PMID:8631275; Pdx1<tm2Cvw>/Pdx1<tm2Cvw> PMID:8631275
- Npr2 (natriuretic peptide receptor 2): Npr2<slw>/Npr2<slw> PMID:20616347
- Gata3 (GATA binding protein 3): Gata3<tm1Gsv>/Gata3<tm1Gsv> PMID:24120474

Further genes annotated to more specific terms (2):
Nos1, Prkg1

Phenotype: abnormal pyloric sphincter morphology
any structural anomaly of the thick circular layer of gastric musculature encircling the gastroduodenal junction at the gastric outlet of the stomach
Identifier: MP:0009861
Synonyms: abnormal pyloric valve morphology
Parent terms: is a abnormal smooth muscle morphology; is a abnormal stomach pyloric region morphology
Child terms with annotated genes: pyloric sphincter hypertrophy (2)
